Organism: Homo sapiens
Source: miEAA, miRPathDB Reactome mature

microRNAs (43):
- hsa-miR-155-5p
- hsa-miR-203a-3p
- hsa-miR-625-3p
- hsa-miR-374a-3p
- hsa-miR-125a-5p
- hsa-miR-15b-5p
- hsa-miR-585-3p
- hsa-miR-145-5p
- hsa-miR-369-3p
- hsa-miR-668-3p
- hsa-miR-185-5p
- hsa-miR-143-3p
- hsa-miR-144-5p
- hsa-miR-31-5p
- hsa-miR-206
- hsa-miR-200b-3p
- hsa-miR-34c-3p
- hsa-miR-654-3p
- hsa-miR-365a-3p
- hsa-miR-4753-5p
- hsa-miR-199a-3p
- hsa-miR-101-3p
- hsa-miR-361-5p
- hsa-miR-582-5p
- hsa-miR-5692c
- hsa-miR-133b
- hsa-miR-124-3p
- hsa-miR-34c-5p
- hsa-miR-139-5p
- hsa-miR-135a-5p
- hsa-miR-200a-3p
- hsa-miR-31-3p
- hsa-miR-195-5p
- hsa-miR-184
- hsa-miR-429
- hsa-miR-331-3p
- hsa-miR-200c-3p
- hsa-miR-543
- hsa-miR-30c-5p
- hsa-miR-1915-5p
- hsa-miR-126-3p
- hsa-miR-224-5p
- hsa-miR-5692b

microRNA set: Signaling by VEGF
